# Regulation of ornithine decarboxylase (ODC)

Organism: Homo sapiens
Source: Harmonizome dataset Reactome Pathways 2014
Set type: pathway

Genes (50):
AZIN1 NQO1 OAZ1 OAZ2 OAZ3 ODC1 PSMA1 PSMA2 PSMA3 PSMA4 PSMA5 PSMA6 PSMA7 PSMA8 PSMB1 PSMB10 PSMB11 PSMB2 PSMB3 PSMB4 PSMB5 PSMB6 PSMB7 PSMB8 PSMB9
PSMC1 PSMC2 PSMC3 PSMC4 PSMC5 PSMC6 PSMD1 PSMD10 PSMD11 PSMD12 PSMD13 PSMD14 PSMD2 PSMD3 PSMD4 PSMD5 PSMD6 PSMD7 PSMD8 PSMD9 PSME1 PSME2 PSME3 PSME4 PSMF1

Link: http://www.reactome.org/PathwayBrowser/#/R-HSA-350562
